Organism: Homo sapiens
Source: Enrichr library GWAS Catalog 2025
Set type: genes mapped to variants associated with a trait
Resource: https://www.ebi.ac.uk/gwas

Genes (23):
ADCY3, ALKAL2, BCDIN3D, BDNF, CPNE4, FANCL, FTO, GIPR, GNPDA2, GPSM3, LYPLAL1, MC4R, MSRA, PRSS16, RABEP2, RFLNA, SEC16B, SLIT2, STX1B, TCF7L2, TFAP2B, TMEM18, ZNF664

Gene set: BODY MASS INDEX VARIANCE
